# carbidopa

Organism: Homo sapiens
Source: DSigDB
Evidence: PubChem bioassay activity

Targets (6):
- TDP1 (tyrosyl-DNA phosphodiesterase 1): Potency 4.1095 uM; Potency 6.6838 uM; Potency 7.3078 uM; Potency 9.4411 uM
- EHMT2 (euchromatic histone lysine methyltransferase 2): Potency 3.1623 uM; Potency 10.0 uM
- HPGD (15-hydroxyprostaglandin dehydrogenase): Potency 22.3872 uM; Potency 28.1838 uM
- CFTR (CF transmembrane conductance regulator)
- SENP8 (SUMO peptidase family member, NEDD8 specific)
- MAPT (microtubule associated protein tau): Potency 14.1254 uM; Potency 15.8489 uM
